# Coenzyme A linked carnitine metabolism

Organism: Homo sapiens
Source: PANTHER Pathway, Enrichment Map gene sets

Genes (1):
- SUGCT (succinyl-CoA:glutarate-CoA transferase)

Identifier: P02732
